Organism: Homo sapiens
Source: Comparative Toxicogenomics Database

Marker or mechanism genes (8):
- EGFR (epidermal growth factor receptor): PMID 31468104
- TSC2 (TSC complex subunit 2): PMID 15937110
- WNT5B (Wnt family member 5B): PMID 15972578
- SFRP1 (secreted frizzled related protein 1): PMID 15972578
- SMAD3 (SMAD family member 3): PMID 22228119
- ESR1 (estrogen receptor 1): PMID 18701604, 31468104
- GPER1 (G protein-coupled estrogen receptor 1): PMID 31468104
- INHBA (inhibin subunit beta A): PMID 22228119

Disease: Leiomyoma
Identifier: MESH:D007889
